Gene set: NKX3-1
Species: Mus musculus
Database: Enrichr library JASPAR PWM Mouse 2025
Set type: genes with a predicted binding motif of a transcription factor near the promoter
Resource: https://jaspar.elixir.no/

Genes (1796):
Fgf23, Shank2, Gtf3c6, Mier1, Dkk4, Slco2b1, Camk1, St3gal4, Slc24a4, Dhdds, Igip, KIR2DL4, Slc16a2, Slc10a6, Ear3, Musk, Krt78, Gpr141, Sec14l4, Psmd3, Matn3, Nifk, Glrx, Krt35, Smco3,
Unc93a, Ccrl2, Chp2, Bcl2a1a, Scgb1a1, Rab13, Cd46, Map4k2, Ecm2, Trim61, Ccdc83, Lsr, Ptpru, Clec14a, Eif5b, Vegfb, Ovch2, Lars1, Atp23, Surf6, Acap1, Bpifb3, Cass4, Arhgef12, Leap2,
Cyp11a1, Zdhhc1, Fubp3, Nudcd3, Wdr27, Tirap, Poln, Ggn, Gpx2, Teddm1a, Ap2a1, Lta4h, Arrdc4, Csdc2, Cd3e, Fam222b, Map2k5, Capza2, Il9, Zfp622, Noct, Gpr152, Chsy1, Copg2, Vipr2,
Ankrd34a, Dnase1l2, Ripk3, Spats2l, Nfatc2ip, Uba5, Ptk6, Pigl, Nae1, Scn2b, Prr5l, Mansc1, Raver1, Treml4, Or5d3, Mep1b, Lrrc10, Lsm10, Csnk2a2, OR5F1, Zranb3, Rnf139, Elapor2, Slc1a5, Lrrn4,
Sec11a, Gtsf1, OR8G5, Lrrc2, Polr3c, Slc43a3, Ogfrl1, Msln, Man1a, Ndufb5, Gart, Trim36, Clcn4, Irgm1, Uck1, Gja10, FMC1-LUC7L2, Isca2, Lonp1, Nutm1, Ms4a1, Fst, Ugp2, Cyp2r1, Pls1,
HBA2, Adat3, ZNF724, Qrfpr, IGFL4, S100a9, Chek2, Ptger4, Cracr2b, Slc26a11, Ddb1, C3, Btg4, VN1R5, Sptbn4, Cort, Anxa9, Edc3, Pdzd2, Spmip5, Cyb5r1, Anxa4, Rcbtb2, Ankrd50, Ptprh,
Fbxl14, Higd2a, Dcaf11, Snrnp70, Cacna1e, Tcp11l2, SPIN2B, Il9r, Cd300lf, Megf10, Slc71a2, Dennd2b, Ppy, Slc28a2, Vamp5, Or8d4, Sh2b1, Marchf7, Slc30a6, ST20-MTHFS, Mfap1a, Pth2r, Etfrf1, Hc, Itgax,
Ncald, Abhd2, Spsb4, Cntn3, Abhd1, SLCO1A2, Fbxo27, Spry2, Qrsl1, Cngb1, Or4c11, SPINK9, Sh2d2a, D130043K22Rik, Lrrc25, Plppr2, Cycs, ALPP, Bcl2l11, Fgd6, Tm4sf20, Arhgef3, Ccdc9, Brd1, Tm6sf1,
Eif1ax, Mmab, ATP5MGL, Rab38, Arhgap32, Vmo1, Mix23, Scrt2, Tbc1d14, Sftpb, Npepl1, Kcng4, Nyx, Zfp296, Gnb1l, Asb14, Cela3a, Chac1, Syne2, Mageb16, Usp30, Sycp3, Tmod1, Atp2b4, Or52b2,
Ampd2, Plin4, Alox15, Ccdc13, Hs6st2, Camsap3, PPP1R2B, Tmed6, Chrna5, OR52E6, Tpm3, Or5m9, Man2b2, Lgi2, Tef, Eif4e1b, Exoc3l, Cd9, Sh3d19, Atg12, Dcaf13, Ddx17, Kat5, Ubxn10, Slc8a3,
Zw10, FAM9B, Ephx4, Aurkaip1, Ugt1a1, Ubap1l, Ak2, Poglut2, Sdc3, Plet1, Yif1b, Ly6g6f, Kdsr, Sh3bgrl3, Rab33b, SERPINB1, Serpina7, Dcaf5, Mrpl41, Igsf9, Calcrl, Senp5, Cnga2, Ppox, Bspry,
Mat2a, Fam111a, Pank4, Trappc13, Arfrp1, Rgl3, Brox, Ascc3, Col5a2, Dtx2, Rab2b, Nrn1, Col12a1, Rnf180, Pear1, Cd82, Ppip5k1, Luc7l, L3mbtl1, Pmpca, Fam133b, Tmem167, Sp8, Hnrnpc, Ccdc42,
Ccl27a, Mccc2, Son, Rpl37a, Gga2, Meiosin, Foxa2, Cystm1, Gcnt4, Zfp784, Pex12, Ttc16, Kdm1b, Snap47, Zscan26, Kif20b, Cers2, Snx17, Shb, Mgarp, Caml, Efcab12, Med28, Npc2, Kctd18,
Pou2af2, Adcy8, Braf, Cdc14a, Thtpa, Mterf2, Npsr1, Oit3, Mageb6-ps, Creb3l4, Vamp1, Sbsn, Dock1, Mycbp, Gorab, Mia, St8sia2, Cyb5a, Nqo2, Resp18, Rgs1, Tpcn1, Arhgef26, Plac8, Gpnmb,
Erc2, Sertm2, Apln, Csta1, Med6, Il27ra, Prdx5, Tmem260, Topbp1, Ak1, Msh6, Smim40, Arpc2, Xpo4, Ganc, Sf3b3, XNDC1N, Rpl36al, Or52j3, Nanos3, Phaf1, Ca7, Pak4, Clic5, Esf1,
Wbp1l, Fgfr1op2, Tmem45a, Lipe, Atf7, Arf4, Aldh1l1, Efhd2, Ctps2, Cdk6, Hmgb4, Pnkd, Srfbp1, Nup160, Cd300c, Ppbp, Slc25a32, TUBA3C, Clec10a, Slc22a13, Lyrm1, Hsd3b1, Bcl2l14, OR5K2, Gzmb,
Dnd1, Hmgxb4, Pcdh1, GOLGA8B, Ppp1r1c, Marchf2, Ano1, Ophn1, TVP23C-CDRT4, Ubqln3, Cd200, Hspa4, Malt1, Myh13, Cage1, Qars1, Rnase9, B9d2, Rdh16, Or56a4, Rbsn, Tctn2, Zfp512, Pah, Rora,
Pepd, Pdia5, Zfhx4, Mrgbp, Cgas, Tfb1m, Taf1d, Mpp7, Csf2rb, Fbxl2, Tbc1d10a, Arhgef15, Rdh12, Klhl17, Ergic3, SLFN11, Adap2, H4C15, B4galnt2, Slc29a4, Wdr20, Sec14l2, Stk4, SPDYE21, Or6c1,
Slc35b3, Fscb, CLEC4C, Rnf207, Dscc1, ISOC2, Nars2, Kcnh6, Cpsf3, Knstrn, DEFB132, Gsdma, Pla2r1, Ctsc, Pdss2, Akna, Dmrtb1, Kcnj13, Cxcr3, Muc1, Lpo, Ifit3, Siglec1, Idi2, Trim40,
KRTAP4-3, Cox8a, Mier3, Ubl7, Magel2, Pfn1, Cby2, Arhgap4, Thsd7b, Atpsckmt, ZNF429, Txndc2, Cd52, Phyhd1, Nacc2, Prkag1, Timm22, Uxt, Psmc4, Map3k2, Sgsh, Krt72, A2m, Lamb1, Nlrc3,
Laptm4a, Vasn, Vgll2, Otud7a, Hspbp1, Catsperh, Pcdha12, Ube2i, Fancm, Slc26a6, Ism1, Isca1, Cspg5, Ptpra, Usf1, Clec4d, Tpo, Borcs8, Lypd3, Ptk2b, Pnpla7, SLCO1B1, Stk16, Defa6, LOC107987479,
Trim43b, Spop, Prorp, Maob, Aadacl4, Oprk1, Aldh8a1, Or4d2, Ca5a, Ercc5, Rpl15, Nudt16l1, Sec14l1, Ttc13, Igsf6, SLCO6A1, Fbxw20, Sun1, Pde6c, Hsd17b4, Leprot, Ing3, Syvn1, Dnaaf11, Ociad2,
Nprl2, Gon7, Gprc5c, Plk2, CNTNAP3C, Nsfl1c, Il22ra1, Pdk3, Usp38, Hopx, Adam8, Arhgef18, Mob1b, Ldb2, Setbp1, Pmpcb, Pla1a, Tpmt, Alpk3, Bmp5, Bmf, Scamp1, Gpatch2l, Septin11, Ddx19a,
Tbc1d12, Nfatc3, Cxcl10, Fgf7, Or2v2, Ccdc28a, Bckdhb, Wdr38, Itpripl1, Espn, Fabp1, Ntrk3, HLA-DQB2, Dnai7, Becn1, OR4A16, H2bc13, Evpl, Lamtor1, Gc, Mob2, Itga2b, Psmg4, Mak16, Ifngr1,
Zpbp, Tmem52, Fam13b, Cdh15, Mmd, Nudt19, Klhl14, Gcg, Smarcc1, Itk, Lysmd1, Igsf11, Cfap74, Rfc4, NPY4R2, R3hdm1, Tex9, Nfe2l3, Tmem35a, Vps13b, Gas2l3, Cntf, Tnfrsf12a, Tox4, Edn2,
Gbp6, Grin3a, Ctu1, Bnipl, St8sia3, Stimate, Adgrb1, Nxf2, Tamm41, Ccni, Lrrc8e, Rps6kc1, Iqcb1, Il27, Dok2, Creb5, Nudt16, Or8k3, Ppp1r14a, Or10q1, Rp1l1, Cdh19, Snrpd3, Lima1, Atp12a,
Krt24, Mlip, Cstf1, Adgrg4, Clec2d, FCGR1A, Ahsp, Lamtor4, Sult2a1, Bhmt, OR7G2, Guca2a, Tgfbi, Agmo, Akr1a1, Pard3, Arsg, Srd5a3, Psd4, KIF4A, Hsp90aa1, Dpp10, Gpr160, CLCA4, Rpl10l,
Phf11, OR56B4, Tgfb1, Rlim, Ubap1, Tanc1, Tufm, Dusp5, Ptpn3, Raet1e, Zcchc9, Edil3, CST9L, Pwwp3a, Nxt1, Gphb5, Ccl19, Smcr8, Shmt2, Grik5, Prrg2, Ubl4a, Ankmy2, Alox5ap, Mospd2,
Mtch1, Rab4b, DEFB4B, Exoc3, Tmem213, Phip, Selenbp1, Hif1a, Sec61a1, Ncor1, Edn3, Cfap251, Wbp2nl, Ddr2, Mrpl40, Cinp, Zbtb7a, Mstn, CYP2A7, Riok1, Plg, Fras1, Nol6, Tgm4, Slc16a10,
Amt, Spred3, Tradd, Csnk1g2, Rdh5, Tcerg1, RNF113A, Hrct1, Rbm48, Tpi1, Cep85, Ppil2, Ang, OR7A17, Zzz3, Cops4, Slc11a2, Katnip, Cirop, Pth1r, Gabarap, Slc13a4, Bex4, Tdg, OR52I1,
Foxq1, Nectin2, Dnajc5, Slc5a12, Aph1a, Scgb3a1, Tex44, Angptl2, Prl, Myl12a, Pcsk1n, Mrgprx1, Tle7, Cct5, Irf1, Sap30, Grm7, Brms1l, Gemin7, Saxo2, Rims1, Parpbp, Ip6k1, Il12b, ARMCX5-GPRASP2,
Or5al1, Sec16b, Il11ra1, Pnma5, Ccdc102a, Exosc1, Gpihbp1, Cog4, Clcnka, Smarcb1, Top3a, Nlrx1, Eif2b4, Adamts4, Ift122, Chkb, Pdgfd, Dnajc4, Zan, Or5b3, Klf9, Arl3, Casp8ap2, Cfp, Mpzl2,
TCP10L, Ankrd37, Atp2b3, Eif3i, Serinc4, Myo9b, Npy, Tmem87a, Ccar2, CTAG1B, Bhlhe22, Rsph1, Tmem115, Gnpda1, Prrx2, Klk1, Hamp, Pon3, Tomt, Akap14, Herc6, Arhgap11a, Tmem138, Or4c15, Crybb2,
Cst3, Psmd1, Drd5, Tbck, Atp8a2, Glcci1, Naa10, Vsnl1, Haus3, Aqp7, Trappc6b, Cabs1, Cnih2, Rsad1, Umodl1, Hydin, Pxmp2, Ciita, Serpinb6a, Ccdc18, Klrb1, Gabpb2, Rps6, Cd244a, Gapdh,
Wipf3, Eif4a3, L2hgdh, Naa25, Tcf19, Dffa, Efl1, Rgs7, Nectin1, Fam120b, Or5m11, Ptch2, Hoxd12, Dnaja3, Zfp740, Tmem61, Adipoq, Mrpl52, Upf3b, Cep41, Fpr2, Sprr4, Il18bp, ZNF845, ZNF763,
Mycbp2, R3hdm4, Cd84, ZNF446, Ppm1a, Nr5a1, Phka1, Ppp1r1b, Siae, Ano7, Tmem53, H2al3, Cd1d1, OR5P2, Msantd5, Tnfrsf17, Bcdin3d, Agl, Slc6a20b, C1ql2, Pcdhga12, Sh2d6, Kdm4b, Rcc2, Cldn19,
Mrps34, Glb1l, Adcy4, Efna3, Morn5, Or51q1, Sars1, Rit2, Il7r, Gapvd1, SERPINA3, Eps8l2, Mbd4, Ahrr, Scd1, Hscb, L1cam, Chia1, Lrrfip1, Tafa2, Slc30a8, Nr0b2, Shroom4, Mmrn2, Slamf8,
Cchcr1, Ddi2, EOLA2, Or10a3, Agap2, Tgif2, Nwd1, Cfap36, Mageb5, Stk17b, Larp1, Tex36, Chchd4, Rab11fip2, Ucn, Slc17a1, Myct1, TNFRSF10D, Trim72, Ddx59, SLC22A9, Vta1, Spout1, Or5v1, Pcdhb2,
Scn4a, Pole4, Slc16a11, Nectin3, Wars1, Retnlb, CCL21, Galnt17, Gpam, Tex261, Hes6, ZNF233, Il16, Ncoa1, Ces1g, Bex2, Nubp2, Trim28, Aloxe3, Antxrl, Cdk4, U2af1, Padi4, Mmp13, OR2T7,
Pvalb, Pibf1, Crip3, Or2h1, Ppil3, Rarres2, Pxt1, Slc35f2, Gltpd2, Arsi, Tpp2, Dnai4, Mamdc2, Habp2, Rpf2, C1qtnf4, Sfswap, Tubb4a, ZNF274, Cdr2l, Itga3, Tmem234, Thoc3, Arrdc3, Glmn,
Aaas, Nt5dc1, PYDC1, Wdr72, Zdhhc16, Gpr12, Tor1a, Faim, Cd200r1, Ppp3r1, Pkhd1, Tln1, Bcor, Fmo1, OR10G2, Pou1f1, Fabp6, Myom1, Capns1, Cpvl, Wsb2, Zkscan2, Rps28, Timm8a1, Eif4ebp1,
Ndufaf5, Sfxn2, Ube2g2, Cadps2, Kctd10, Rag2, Ptges2, OR9H1, Rmnd1, Bpifa1, Zfp551, CYP4F12, Il3, Orai3, Igfbpl1, VN1R4, Rfxank, Rplp1, Hpse, Apoa5, Commd2, Morc1, Tm4sf4, Lyg2, Ndufa1,
Rbm45, Trat1, Ifit1bl2, Or9i1, 6430548M08Rik, Eef1g, Pex10, Cxcr5, SCGB1C2, Crispld1, Pkmyt1, Dpy19l4, Cd27, Tnip3, Rtf2, Mutyh, Zfp524, Gstz1, Slc35h1, Shld3, Txnrd2, Syt14, Rnf7, Csf2ra, Ccdc180,
Otub2, OR4X2, TAS2R14, Ift70b, Triml2, Cd209a, Spns3, Stoml3, Slc6a19, Tspan11, Card6, Grhl2, Bud13, Map3k14, Pigbos1, Sfxn4, Cd209b, Soat1, Tefm, Tor4a, Cers1, Igf1, Zbtb24, Nedd1, Gnat2,
KRTAP4-5, ZNF34, Cox17, Ccdc14, Rragc, Fxyd3, Mbd1, Pcm1, Trip12, Bnip3, Hcls1, Cers6, Bpifb1, Syp, Plk4, Vtcn1, Atp10d, Kcna1, Ldlr, Cant1, Areg, Parp10, Ap2a2, Krtap5-2, Tcp11, Or8b12,
Ttc22, Liat1, Ltbp3, Dnajc10, LY6S, Cnrip1, Pdhx, Nup50, Mmp9, Cwc22, Or10a2, Trim26, CLDN34, Yipf4, Lmo4, Cenpc1, Grin2c, Apol7a, Arl14, Far1, Oser1, Tnfaip8l1, ZNF566, Slc25a48, Blmh,
Nmur1, Mfap3l, Cdh4, Mmp14, Lzts1, Bid, Trim52, Ubxn11, ZNF395, Lpl, Gapdhs, Kif5a, Siva1, Rnf121, Slc25a5, Oxa1l, Mybphl, Ice1, Kptn, Scaf1, Vezt, Sepsecs, CYP3A5, Kcnn4, OR5H15,
Rnps1, Or1n1, CCL23, Necap1, Rad54l, Cpne2, Cd8a, Oosp2, Gstm1, Ttll4, Baz2b, KRTAP13-3, Fmn1, Tomm40, Nrbf2, Trim60, Kars1, F2rl1, Lrtm3, Cops3, Rab37, Ecm1, Pgk1, Apod, Pcdh18,
Ccl2, OR4C46, Golga3, B4galnt4, Rpsa, Acsl5, Gcsh, SSX4B, Fam107a, Dock2, Smim20, Dok3, Relb, Med14, OR2T5, Klrc1, Slc51b, Ndufa8, Ermard, L1td1, Sft2d1, Kidins220, Mmp12, Dtd2, Bcl9,
Haghl, Rnf138, Uchl3, CALML5, Tchh, Arrdc1, Dpy30, Itih1, Psma7, PRR23B, Brs3, Guca2b, Wdr13, Map3k5, Pard6a, Fez2, Prph2, Il12rb2, LOC112694756, Tac4, Primpol, Or52n2, Casp3, Rnf212, Det1,
Rtn4ip1, Tmtc3, Cd55, Pacsin2, Col6a3, Hras, Alyref, Nat8, Rcan1, Fxyd4, TAS2R13, Or6s1, Rbbp5, Myl3, Ankrd1, Pram1, Ntmt2, Oc90, Cep43, ZNF582, Aurka, Prlr, Ddx60, Ppp3ca, Parm1,
Tceal6, Rad51ap1, Cln8, Serpina9, Gng2, Slc9b2, Dnhd1, Traf6, Tollip, Myo18a, Phldb3, Lactbl1, Trim42, Mertk, Cenpq, Drc4, Cox4i2, Drosha, Or4k15, Slc1a3, Bcl11b, Gmip, Entr1, Slc25a21, Nnt,
Or5an1, Serp1, Or2y1, Zfp451, Drc1, Slc8b1, Msl3, Enc1, Tmem176a, Tmem160, Abcg5, Adamts8, Ikzf3, Sympk, Efcab8, Cd80, Tmem69, Rnf13, Rims3, Arv1, Fam89a, Wdr49, Adamts3, Prr14, Cask,
Prss37, Smu1, Vdac1, Fjx1, Lrrc52, Abcg1, Snx20, Haus8, Tenm2, Akip1, Pigg, Pcdhga5, Slc13a2, Ushbp1, Gemin8, Furin, Rnase12, Ncapg, Aifm2, Chmp2a, Fam217a, RBMY1D, Adar, Fam124b, Rida,
Spcs2, Psmd9, Eef1akmt1, Fgf12, Ppid, Jrk, Taf8, Cald1, Zc3h3, Opn5, Neurod2, Or6b3, Tmem273, Etv3, Obp2b, Sycp2, PRAMEF7, Ntng2, Ccdc194, Spon2, Sgcb, Snx15, Terf2ip, Acod1, Prss2,
Myog, Nostrin, Echdc3, TRIM6-TRIM34, Slc14a1, Cnot3, Ido1, OR14A2, Kmo, Adgra2, Mknk1, Pde11a, Pcdhga8, Xrcc4, Or5k3, Mmut, Fndc1, Pip4k2b, Rnase6, Nanog, Ap3s1, Gtf3c5, TAS2R10, Foxn1, Ing4,
Taar1, Tkt, Ms4a3, Herc1, Rccd1, Nosip, Magea10, Mfsd6l, Ddrgk1, Mpdu1, Dhx58, Ucma, Oxtr, Tes, Spcs3, Zfand3, Ppl, Atcay, Dbh, Tamalin, Bccip, Dhx38, Spint4, Drc3, Eps8l1, Ubr7,
Dclre1a, Cptp, TNFAIP8L2-SCNM1, Tmx3, Myh6, Nop16, Inpp5j, Gimd1, Ubqlnl, Tinagl1, Lancl1, Mrpl3, Slc6a3, Tnfaip8, Dmtf1, Gtf3c1, Otud6b, Rpl8, Slc22a6, Abca1, Cars1, Mpp3, C8a, OR7E24, Mat1a,
Bacc1, Lck, Hmgcl, Dnm2, Actr6, Mfsd1, ZNF561, Insl5, Hephl1, Pcsk9, Dnajc24, H2ab2, Cog1, Cenpm, Crisp3, Cryba1, Ddc, Nek7, Otog, Calcoco2, Acss3, Angptl7, Ms4a10, Dpys, Epsti1,
Pate1, Ifna7, Cyth3, Wipi1, PPP1R2C, Il10ra, Slc25a2, Epha7, Trim5, Ess2, Eif2a, Or5d18, Ablim1, Potefam1, Ccdc186, Atp2a3, Dlg1, Snx1, Gng7, Mettl22, Nucks1, Cic, Toe1, Cela1, Sbno2,
Pgap3, Apex2, Trappc10, Mib1, Numb, Scml2, Tnrc18, Ciao2a, Mad2l1bp, Ankrd46, Nlrc5, Xiap, Gbp4, Tceal7, Cxadr, TAAR8, Fam32a, Thoc2, Acd, Jmjd7, Prkar1b, Tdo2, Rnf115, Serpina10, Lrriq1,
Edar, Tspan33, Ptprr, Mogat2, Glod5, Cks2, Pitrm1, Sgcg, Pgcka1, Zfp652, Ssr2, Gdpd1, Exo5, Gfra3, Hdac8, Calhm5, Tmem35b, Dmrt2, Qprt, Dand5, Ccnc, Il1f10, Pebp1, Havcr1, Npm3,
Ankfy1, Sohlh1, Unc45b, FCGR2C, Fscn2, Nsun5, Otogl, Itgae, Capn3, Zcchc12, Aste1, Dnajc11, Aanat, Galnt5, Tmem92, Kcnj1, S1pr5, Aldh3a2, Wac, Dmap1, Dmrta2, Spag5, Lman2, Sstr1, Sugt1,
Tab2, Zfp64, Cfap276, Pdyn, ZNG1F, Spata18, Or10g9, Lipm, Stat6, Sf3b4, Txndc9, Frmpd3, TCL1B, Zic4, Ube2s, Tet3, Tstd1, Krtap27-1, Nup37, Fosl1, Tk2, Mphosph6, Farsa, Serpinb9, Borcs5,
Krt5, Prkd2, Kdelr2, Dmac2l, Gpt, Txnl4b, Abo, Fdft1, Chchd10, Pomgnt1, Scamp3, SERPINB3, Fbn1, Slc25a17, Etv2, Stk33, Snca, Fcer1g, Tmem45b, Adra1a, Notch2, Crtac1, Plpbp, Fzd2, Adprs,
Cyth1, Or2d2, Porcn, Ivd, Erg28, Pam16, Acot1, Taf1a, Piwil2, Gcm1, REG1B, Oat, Hycc2, ZNF469, Or4b1, Fmo4, Rgs9bp, Hnf1a, Smim31, Spns1, Drc11, Crk, Tkfc, Dkkl1, Gemin6,
Cxcl14, Ndufa5, Stk25, Pcdhb5, Aldoc, Cd44, Apoc2, Ptrh1, Aimp1, Hpgds, Asdurf, Prpf4b, Usp37, OR4C45, Ppp1r11, Orc4, Acsbg2, Or2ag2, Acsm1, Psme2, Aadac, Ttf2, Ccdc43, Tmem86b, Vrtn,
Amn, Or1m1, Xdh, Casr, Gpr61, Myh11, Zfp385a, Adam20, Aoc1, OR2AJ1, Ap1g1, Vgf, Slc12a3, Cdc5l, OR2AK2, Apoc4, Dync1li1, Kansl1, OR11A1, Hsph1, Prox1, Fabp3, Rdh14, Npb, Alkbh3,
Ccdc57, Ppa2, Zfp260, Fer1l5, DEFB118, Hhip, Cemip, Vstm4, Tspan1, Crtc1, Usp48, B3galnt1, Glipr1l1, OR14C36, Cabyr, Mamld1, Slc7a9, Arhgef37, Bglap, Cfap157, Fkbp11, Or4e2, TSSK1B, Samd15, Zgpat,
Acadvl, Prkab1, Pzp2, Cep290, Lce1m, Otoa, Aktip, Nxpe2, Zfp212, Il1a, Itgad, ZNF665, Gemin5, Hmgcs1, Rgs21, Rps2, Vtn, Ptpmt1, Tmed5, Golim4, DYNLT2, Ankrd27, Prickle1, Pex6, Acot9,
Pou3f3, Plscr4, Sel1l2, GYPE, Cab39, Dr1, Lin37, Upk3a, Mylk4, Dhrs9, DNAH7, Mbl2, Nphp1, Elk4, Fam227b, Dtwd1, Gnat3, Dnajb13, Gimap5, Dnaaf6, Tmem168, Mgst3, OR8H3, Oas1b, Dhx34,
B3gat2, Scx, Tec, Fbxo4, Spsb2, Kif5b, Nlrp4e, Pkn1, Slit3, Ugt3a2, Ube3b, Lrif1, Stmp1, Kbtbd7, Ubac1, Lin9, Plscr1, Clcn7, Hcfc1
